Gene-disease associations from all sources, text mining included, DisGeNET
Organism: Homo sapiens

Bpes Without Ovarian Failure: FOXL2
Bpes, Type I, Autosomal Recessive: FOXL2
Brachial Neuralgia: SEPTIN9
Brachial Plexus Neuritis: SEPTIN9, IK, SMUG1
Brachial Plexus Neuropathies: DYSF, SEPTIN9
Brachial artery occlusion: ACTA2
Brachial plexus lesion: SEMA3F, SEMA3A
Brachioradial pruritus: TYRP1, TRPV1, TBPL1
Brachydactyly syndrome type B: ROR2
Brachydactyly syndrome type C: GDF5, BMPR1B
Brachydactyly syndrome type E: HOXD13, PTHLH
Brachydactyly with hypertension: PDE3A, PDE4D, REN
Brachymesophalangia: IFT57
Brachymesophalangy 2 and 5: HOXD13
Brachymetacarpia: GNAS
Brachyolmia: LTBP3, PAPSS2, TRPV4
Brachyolmia Type 3: TRPV4
Brachytelomesophalangy: TRPV4
Bradycardia-tachycardia syndrome: SCN5A, HCN4, MSE
Brain Aneurysm: NCF1, NOS3, MPO, ACSM3
Brain Anomalies, Retardation, Ectodermal Dysplasia, Skeletal Malformations, Hirschsprung Disease, Ear-Eye Anomalies, Cleft Palate-Cryptorchidism, And Kidney Dysplasia-Hypoplasia: MBTPS2
Brain Damage, Chronic: BMX, EPHA3
Brain Death: HMOX1, ICAM1, INHBB, MAP2K6, MAP2K4
Brain Development Abnormality: FGFR3
Brain Diseases, Metabolic: CPT2, ALDH5A1, FAS, SLC2A1
Brain Diseases, Metabolic, Acquired: CPT2, ALDH5A1
Brain Diseases, Metabolic, Inborn: FOLR1, GLUL, SCO2, NDUFAF2
Brain Diseases, Metabolic, Inherited: FOLR1, GLUL, SCO2, NDUFAF2
Brain Embolism and Thrombosis: PLAT, PLAU
Brain Glioblastoma: ACP1, EGFR, MCL1, CLEC5A
Brain Infarction, Posterior Circulation: CYBB, FGF2, GPR17, PLAT, SIRT1
Brain Small Vessel Disease With Axenfeld-Rieger Anomaly: COL4A1
Brain Stem Glioblastoma: H3-3A, H3-3B
Brain Stem Neoplasms, Primary: CDK4, CDK6, CDKN2A, PPM1D
Brain Thrombosis: SERPINC1, PLAT, VWF
Brain Thrombus: SERPINC1, PLAT, VWF, CD14, F3
Brain calcification Rajab type: FARSB
Brain dopamine-serotonin vesicular transport disease: SLC18A2
Brain necrosis: VEGFA
Brain stem herniation: CD6
